# Presenile dementia

Organism: Homo sapiens
Source: DisGeNET, all sources
Class: Mental or Behavioral Dysfunction

Score 0.3 or more (99):
ACHE APOE APP BCHE BDNF ACE ESR1 MAPT PRNP PSEN1 PSEN2 TNF BACE1 TREM2 IL1B CLU IGF1 MTHFR CST3 IDE LEP APOC1 CHRNA7 BCL2 IGF1R
NOS3 TOMM40 CYP2D6 PPARG TPI1 PICALM ABCA7 SLC30A6 ADAM10 BIN1 HFE HMOX1 IGF2 INSR RELN SOD2 TFAM NCSTN CD2AP WWOX A2M AMFR ATP5F1A BAX CALM1
CASP3 CD33 CHRNB2 TPP1 CR1 CRH DHCR24 DPYSL2 EIF2S1 ENO1 EPHA1 F2 GSK3B HLA-DRB5 IGF2R INS INPP5D MAOB MPO NPY PLAU PLCG2 PYY NECTIN2 SLC2A4
TF VEGFA VSNL1 SLC30A4 ADAMTS1 PGRMC1 CYP46A1 ARC GAPDHS PCDH11X ABI3 MS4A4A CASS4 IQCK MIR100 MIR146A MIR296 MIR375 MIR505 MIR766 MIR708 SNAR-I MIR3622B MIR4467

Score 0.1 to 0.3 (19):
- CDR1 (cerebellar degeneration related 1)
- CHI3L1 (chitinase 3 like 1)
- CRP (C-reactive protein)
- CSF2 (colony stimulating factor 2)
- GRN (granulin precursor)
- IGFALS (insulin like growth factor binding protein acid labile subunit)
- IL6 (interleukin 6)
- LAMC2 (laminin subunit gamma 2)
- NEFL (neurofilament light chain)
- NOTCH3 (notch receptor 3)
- SNCA (synuclein alpha)
- SOD1 (superoxide dismutase 1)
- VCP (valosin containing protein)
- ITM2B (integral membrane protein 2B)
- TARDBP (TAR DNA binding protein)
- SMUG1 (single-strand-selective monofunctional uracil-DNA glycosylase 1)
- LRRK2 (leucine rich repeat kinase 2)
- C9orf72 (C9orf72-SMCR8 complex subunit)
- MCIDAS (multiciliate differentiation and DNA synthesis associated cell cycle protein)

Score below 0.1, mostly text-mined (600):
TYROBP IL1A COMT FUS SNCB ATP13A2 CHMP2B SERPINA3 ALB RUNX1T1 AKR1C4 GBA1 NHS PAEP CCL2 SLC6A3 SPAST UBQLN2 DNMT1 DPP4 DYRK1A ITIH4 NRGN PON1 ADIPOQ
ABCB6 CIT SIRT1 COPD FMR1 GFAP LRP2 SCD ST3GAL4 SLC6A4 TGFB1 TTR AGPS ADAMTS2 TSHZ1 MCF2L PINK1 AGER ALDH2 APOA1 ARSA CETP CHRNA4 CYP19A1 HTR6
IAPP ICAM1 IL1RN IL10 MME NDUFAB1 NGF PRKN S100B SORL1 TBP VCAM1 PLA2G7 SUCLA2 SQSTM1 FASTK WWC1 CPAT1 DHDDS BPIFA4P ABCA1 ACTB JAG1 AGTR1 APOB
ATM ATP2B3 OPN1SW CSF1R DBN1 DLG4 DRD3 EPO ESR2 FLNB MTOR GAP43 GCG GLS HSD11B1 HTR2A IL18 INSRR LPA MFGE8 MMP2 MMP3 MMP9 NF1 OPA1
PAFAH1B1 SERPINE1 PDC PDYN ABCB1 SERPINA1 SERPINI1 RAB3A MOK REN ATXN2 CCL4 CXCL12 SGCA SHBG SLC1A2 SNAP25 SNCG STAR TIMP1 TRPM2 YWHAE PLA2G6 USO1 KL
AKAP6 GDF15 SNCAIP SIGMAR1 NXF1 SPTLC1 EBP EDAR WDR45 PARK7 SF3B1 TGDS SEC14L2 PART1 REM1 TBK1 ERVW-1 TMEM106B TET2 TRPM7 ERVK-6 SPG11 C19orf12 CHRFAM7A ASXL1
STH TAS2R62P CHCHD10 MIR132 MIR155 ERVK-20 ERVK-32 NAT2 ACTG1 ACTG2 ACY1 ADA ADSL AGT AGTR2 AHR AKT1 ABCD1 AKR1B1 ALK ANGPT1 ANXA1 APOC3 ATP7A ATP7B
ATR BACH1 BCL2A1 DST BRCA1 BRCA2 TSPO SERPING1 CA11 CASP1 CASP2 CAV1 CBS FLVCR2 CD4 CD14 CD38 CDKN1A CDR2 CEACAM5 CEBPB CECR CGA CEACAM3 CEACAM7
CHAT CHD2 CHIT1 CHM CHRM1 CCR5 CNR1 COL4A1 COL4A2 CP CPE CREB1 CRYGD CSF3 CSPG4 CTSB CTSD CUX1 DAG1 DCTN1 DIH1 DLD SARDH DPP6 DRD2
ATN1 DSC3 DSPP E2F1 ECE1 EDN1 EEF1A2 EGFR EIF4G1 EIF4G2 ELF3 EPHX2 F2RL1 FANCD2 FANCB FDXR FOXO3 FLT1 FN1 FOLH1 G6PD GAPDH GDF1 GDNF GH1
GHR CBLIF GCLC GLP1R GLRA2 GPR39 GRK5 GPX4 GRIN2B NR3C1 GYPC HARS1 HTT HDAC2 HGF HHEX HLA-C HMGB1 HP HSF1 HSPG2 IDH1 IDH2 IFNG IGFBP2
IGFBP3 IKBKB IL4 IL6R IL7 IL12A IL12B IL13 IL15 IL17A CXCL10 IRF6 IRS1 ITGB2 KNG1 LAD1 LIMK1 LMNA LPL LRP5 LRPAP1 LY6E MAOA MAP2 SMCP
MDM2 MDM4 MECP2 MEF2C MSD MSMB MT-CO2 MTR MYLK NAGLU NDUFS3 NFATC3 NINJ2 NOS1 NOS2 NOTCH4 NPTX2 NTRK2 NTS OXT P2RY11 P4HB PEBP1 REG3A PAWR
SERPINA5 PDE9A SLC26A4 PER1 PFN1 PGF PIN1 PITX2 PITX3 PKNOX1 PLD1 PLP1 PNN POLE PPARA PPP2R2B PPP3CA PRKAR1B PRKCB MAPK3 PSPN PSG2 PSMD2 PSPH PTH
PTGS2 PTHLH PTK2 PZP RAP1GDS1 PLAAT4 RBP4 RCN1 REG1A BRD2 RPL29 ATXN1 CCL3 CCL11 CCL21 CX3CL1 SDHB SELE SELP SET SRSF5 SFTPC SLC5A2 SLC18A3 SMARCA1
SMPD1 SNTA1 SORD SPP1 SREBF1 SST ST13 STAT1 STC1 STXBP3 SYP TBCA TCEA1 TFPI TGFB2 THBS1 THOP1 TIMP2 TLR2 TLR4 CLDN5 TNNI3 TP53 TPO HSP90B2P
TSC2 TYMS TYRP1 UBB UBE2H UCHL1 UGCG NR1H2 UROD VLDLR VWF LRP8 CXCR4 DEK TFEB NTT EPM2A NUP214 FGF23 COLQ FZD4 SRPX BHLHE40 STK16 CTSF
FADD NR1I2 SYNJ1 WASF1 F2RL3 HGS SLC33A1 TAOK2 LIPG GRAP2 FHL5 ATG5 CCL4L2 H6PD CYTIP ABCG1 RAPGEF5 LRRC37A RBM8A CCS CEBPZ WASF2 MPZL2 RIDA SPON1
CFDP1 OLFM1 CRTAP NPC2 TXNIP CERS1 PPARGC1A SDS CNMD ADAMTS13 WDHD1 WIF1 ACOT7 FASTKD2 SIRT2 NBEAL2 PHLPP1 ASTN2 TRIM2 UBR4 CABIN1 LPAR3 PADI4 RIGI KLHDC2
QPCT GCA TPSG1 PRDX5 BACE2 SH2B1 LRP10 FBXW8 HSPB8 SEZ6L2 SLC17A5 CYFIP2 SIT1 PYCARD CD274 KCNIP3 NOX4 DELEC1 IL22 GEMIN4 SAR1B CHCHD2 SPG21 PLA1A UBR5
INPP5K POLE3 DNAJC10 DYM INTS11 CLN6 MARCHF1 SLC52A1 ADI1 ATF7IP MBD5 USE1 ASAH2 RETN FMN2 CHPT1 ACKR3 PDXP SLC17A7 TIGAR MCOLN1 JPH3 AICDA PLEKHG5 HAMP
ACE2 LGR6 CLSTN2 ABCG4 ROBO3 HHIP CIAO3 CSMD1 WNK1 UBE2Z FTO DHX40 EHMT1 RIN3 NAA50 PPP1R2C COL25A1 SHANK3 ATPAF2 TMEM54 CSMD2 MRGPRX3 MRGPRX4 GPR151 BPIFA2
CACUL1 TOM1L2 OXER1 GPRC6A FNDC5 ANKK1 PCSK9 MRGPRX1 HCCAT5 ACTBL2 PWAR4 SERPINA13P CCL4L1 MIRLET7B MIR106B MIR107 MIR125A MIR181C MIR195 MIR206 MIR21 MIR210 MIR212 MIR223 MIR29A
POTEKP VN1R17P GPR166P PLF CISD2 MIR384 BDNF-AS MIR193B NPS POTEM LINC00273 RUMY2 RUMY1 AD10 ZGLP1 AD11 MCI2 AD16 MIR2113 FAS-AS1 ERVK-18 PGR-AS1 TREM2 MTCO2P12 H3P11

UMLS: C0011265
